Gene group: Heparin binding growth factor family
Species: Homo sapiens
Database: HGNC gene groups
Description: References: PMID:26067205, PMID:25277115.
Identifier: HGNC group 1418
Parent terms: subgroup of PWWP domain containing (PWWP)

Members (5):
HDGF, HDGFL2, PSIP1, HDGFL1, HDGFL3
